# MESP1 (mesoderm posterior bHLH transcription factor 1)

Organism: Homo sapiens
Source: TransmiR v3, ChIP-seq

Level 1: binding at a predicted promoter (25):
hsa-mir-1303, hsa-mir-4644, hsa-mir-3915, hsa-mir-1305, hsa-mir-3150a, hsa-mir-4778, hsa-mir-6842, hsa-mir-548f-5, hsa-mir-4729, hsa-mir-3690-1, hsa-mir-4266, hsa-mir-4669, hsa-mir-4705, hsa-mir-12136, hsa-mir-2681, hsa-mir-6863, hsa-mir-3648-2, hsa-mir-5694, hsa-mir-10396a, hsa-mir-4648, hsa-mir-8070, hsa-mir-4435-1, hsa-mir-606, hsa-mir-1976, hsa-mir-629
